Organism: Homo sapiens
Source: miEAA, miRTarBase mature

microRNAs (2):
hsa-miR-26a-5p, hsa-miR-34a-5p

microRNA set: HIST1H4J
